# PMC10293251-41408 2023 876 MOESM1 ESM.docx-0-ALK ALK

Organism: Homo sapiens
Source: Enrichr library Rummagene kinases
Set type: gene sets mined from supplementary tables of open-access papers
Resource: https://rummagene.com/

Genes (50):
- PALB2 (partner and localizer of BRCA2)
- TOP1 (DNA topoisomerase I)
- PIK3R1 (phosphoinositide-3-kinase regulatory subunit 1)
- CSF1R (colony stimulating factor 1 receptor)
- PRKDC (protein kinase, DNA-activated, catalytic subunit)
- CD70 (CD70 molecule)
- ADGRA2 (adhesion G protein-coupled receptor A2)
- SDHA (succinate dehydrogenase complex flavoprotein subunit A)
- FGF10 (fibroblast growth factor 10)
- FGFR2 (fibroblast growth factor receptor 2)
- EMSY (EMSY transcriptional repressor, BRCA2 interacting)
- TSHR (thyroid stimulating hormone receptor)
- KDM5A (lysine demethylase 5A)
- AXIN1 (axin 1)
- ETV6 (ETS variant transcription factor 6)
- JAK1 (Janus kinase 1)
- MEN1 (menin 1)
- SGK1 (serum/glucocorticoid regulated kinase 1)
- GATA2 (GATA binding protein 2)
- PDCD11 (programmed cell death 11)
- FLYWCH1 (FLYWCH-type zinc finger 1)
- DDR2 (discoidin domain receptor tyrosine kinase 2)
- RET (ret proto-oncogene)
- EBF1 (EBF transcription factor 1)
- TGFBR2 (transforming growth factor beta receptor 2)
- NTRK1 (neurotrophic receptor tyrosine kinase 1)
- RAD21 (RAD21 cohesin complex component)
- SMO (smoothened, frizzled class receptor)
- MAP3K7 (mitogen-activated protein kinase kinase kinase 7)
- NKX2-1 (NK2 homeobox 1)
- CCN6 (cellular communication network factor 6)
- CDK8 (cyclin dependent kinase 8)
- ZNF703 (zinc finger protein 703)
- CCND3 (cyclin D3)
- ARID1A (AT-rich interaction domain 1A)
- BRCA1 (BRCA1 DNA repair associated)
- MAGED1 (MAGE family member D1)
- STK11 (serine/threonine kinase 11)
- H1-2 (H1.2 linker histone, cluster member)
- FANCE (FA complementation group E)
- MSH2 (mutS homolog 2)
- EPHA7 (EPH receptor A7)
- SRC (SRC proto-oncogene, non-receptor tyrosine kinase)
- BCL2L2 (BCL2 like 2)
- CHEK2 (checkpoint kinase 2)
- IL7R (interleukin 7 receptor)
- KMT2C (lysine methyltransferase 2C)
- ID3 (inhibitor of DNA binding 3)
- MYD88 (MYD88 innate immune signal transduction adaptor)
- H2BC11 (H2B clustered histone 11)

Study: PMC10293251
